microRNA set: regulation of plasma membrane repair (GO:1905684)
Species: Mus musculus
Database: miEAA, GO Annotations indirect mature

microRNAs (11):
mmu-miR-124-3p, mmu-miR-19b-3p, mmu-miR-30e-5p, mmu-miR-329-3p, mmu-miR-362-3p, mmu-miR-466f-3p, mmu-miR-466i-3p, mmu-miR-466m-3p, mmu-miR-466n-3p, mmu-miR-466o-3p, mmu-miR-466q
